# PMC9978772-Table 3.XLSX-M1 up-Original

Organism: Homo sapiens
Source: Enrichr library Rummagene signatures
Set type: gene sets mined from supplementary tables of open-access papers
Resource: https://rummagene.com/

Labelled up (188):
CNIH4, EIF3K, AREL1, EEF2, TRIM69, CCR7, APOL3, NELL2, NOP53, AUTS2, RPS18, MPP7, ERMAP, RPL9, UPP1, KISS1R, SFMBT2, GGT2P, RNF213, CERS2, RASSF2, GIMAP8, LRIG1, ZFAND6, CD55,
NKIRAS1, LAMP3, IL4R, FYB1, DPH5, LPIN2, RPL6, SLA2, COL1A2, ELMO1, APRT, SEMA3A, NMRK1, FOXP1, ZNFX1, RASA3, HCFC2, EPB41, BMS1, RPL31, PGAP1, BAG3, NFKBIA, GPA33, IL27RA,
HEBP1, FOXO1, SEMA4C, PAG1, LRRN3, UBALD2, SUSD3, PYHIN1, ATP10A, LFNG, CTSL, RPS10, S100B, PSME2, COX7C, EIF4E2, INPP4B, RPL7A, P4HA1, FBXO34, EPSTI1, RGS19, LIPA, ANXA6, GMPPA,
PDE4B, LDLRAP1, GGTLC3, CTSV, RPL29, RPS15A, SMURF2, RPL32, RLN2, FUCA1, PANK4, MPZL3, CD200R1, CAPN2, RPL17, RGS16, PRORP, FBLN7, MAF, LPIN1, APOL2, MLLT3, TXK, RPL13, IKZF4,
GNL3, TSPAN14, GGT3P, AP3M2, PLEKHA2, EEF1G, ACAA1, DEF8, KIAA0513, FLNA, CTSZ, YTHDC2, MNDA, PUS1, CEPT1, PABPC3, TUBA4A, CFP, SQOR, APOL4, RGS1, S100A6, CIB1, RPS19, ESYT1,
RPLP2, PNP, ATP8B2, SAMHD1, ARHGAP45, NPAS2, RPL13A, S1PR1, TLK1, TRMT10C, SMIM20, PABPC1, GPR155, ANK3, MGAT1, MFNG, TOMM5, PARP11, GYPC, CD200R1L, ARID5A, SPATA13, FXN, TMEM128, SPON1,
POLR3E, APOL1, CNOT11, E4F1, RLN1, EIF3F, LRRC8C, LITAF, RIMS4, GGTLC1, RPLP1, RPL12, CD48, BTG1, PLAC8, ADD3, CBLB, IMPACT, LTA, RSAD2, GGTLC2, IL12RB1, RPL30, DOCK9, BIN1,
KDM7A, GGT1, PFDN5, PLEKHO1, LRRC8D, IFIH1, STIM2, RPS6KA3, CD27, NOG, ADAMTS6, COTL1, TPP2

Study: PMC9978772
